Gene list: PMC8682758-table S5 Ddab218.Xlsx-344 DESs Only In DM1 Vs WT-gene Symbol DMPK
Species: Homo sapiens
Database: Enrichr library Rummagene kinases
Study: PMC8682758
Set type: gene sets mined from supplementary tables of open-access papers
Resource: https://rummagene.com/

Genes (301):
AAAS, AACS, ABCC9, ABHD11, ABLIM2, ACIN1, ADAT2, ADGRB2, ADGRG6, ADGRL2, AGTPBP1, ALDOA, ALG14, ANK2, ANKS6, ANTKMT, APH1B, APIP, APLP2, ARHGAP12, ARHGAP32, ARHGEF1, ARHGEF10, ARHGEF11, ARMCX5,
ARSG, ASCC2, ATP8A1, ATP9B, ATXN7, AXL, BAG4, BBX, BCAS1, BIRC6, BLTP1, BRD8, BTRC, CACHD1, CADM1, CALD1, CARF, CAST, CC2D2A, CCT6B, CDC42SE1, CDKL1, CENPE, CEP164, CEP350,
CERS5, CHEK2, CLEC16A, CLK1, CMC1, COA8, COG1, COL13A1, COL25A1, CSNK1G3, CTIF, CTNND1, CYP20A1, DAG1, DCAF6, DCXR, DDI2, DEPDC5, DMAC2, DMTF1, DNAJC25, DNAJC25-GNG10, DNAJC27, DNM1L, DOCK7,
DOP1A, DRC8, EFCAB14, EFNA1, ELK1, ELMO2, ENAH, ERI2, ESRP1, EXOC3L1, EXOSC3, EYA3, FAM114A1, FAM13A, FBN1, FBXL4, FBXO16, FES, FGFR4, FIGNL1, FIP1L1, FLNB, FLNC, FNIP1, FRAS1,
FRMD4B, GAPVD1, GBP1, GBP2, GBP3, GIN1, GLIS3, GNB1L, GOLM2, GSN, HIBCH, HPS1, IFT20, IFT80, IKBKE, IL4I1, INTS12, IP6K2, IRAK4, ITIH4, KIAA1217, KIF1B, KLHL24, KNTC1, LAMP2,
LAS1L, LIMS1, LIN7B, LIN9, LMBR1, LRCH3, LRP8, LRRFIP2, MAGI1, MAP4K4, MAPDA, MAPK15, MARK2, MARK3, MATCAP1, MBNL2, MBTD1, MCM9, MDC1, MEAF6, MED15, MEF2D, MEGF10, MEGF6, METTL26,
MGA, MINDY1, MLLT1, MMS19, MPDZ, MUSTN1, MXRA7, MYBPC1, MYH10, MYLK, MYO19, NAPB, NCAPG2, NCOA3, NDUFAF5, NEK3, NKAIN4, NMNAT3, NOD1, NOTCH1, NRDE2, NUDT17, NUP42, NUP62, NVL,
NXPE3, OBSCN, OCA2, OSBPL9, PACRGL, PAK3, PAM, PARD3, PARP11, PATZ1, PCDH19, PCM1, PCSK5, PCSK6, PDCD1LG2, PDE4DIP, PDLIM2, PDLIM7, PFKFB3, PI4KB, PIK3IP1, PITPNM2, PLAGL1, POSTN, PPIL3,
PPIP5K2, PPP1R12A, PPP2R3A, PPP2R5E, PPP3CC, PRC1, PRDM8, PRMT1, PTCH1, PTPN13, PTPRS, PUS7L, PWWP2A, RAB11FIP1, RALYL, RBFOX2, RBL1, RBM41, RCE1, RECK, RFT1, RGS12, RIPK1, RNF130, RNH1,
RO60, RPN2, RTEL1, RTN3, SCRN3, SCUBE2, SECISBP2L, SENP1, SH3YL1, SLC25A25, SLC35A3, SLC3A2, SLC44A3, SLC4A7, SLC7A2, SLC9A9, SLC9D1, SMG1, SOBP, SPAG16, SPART, SPAST, SPATA18, SPATA6, SPECC1,
SREBF1, SRRM2, STAP2, STIL, STIMATE, STRADA, SYTL5, TAB3, TADA2A, TARBP1, TCERG1, THEM4, TKT, TMEM263, TNRC6A, TNS2, TOR2A, TRA2A, TRAM1, TRIM26, TRIM35, TRIM59, TRMT13, TTF1, UBQLN1,
UNKL, USP18, USP21, USP3, USP41P, USP8, USPL1, VWA5A, WDR53, WDSUB1, XPNPEP3, ZBTB37, ZC3H4, ZDHHC20, ZFTA, ZFYVE9, ZMYND11, ZNF266, ZNF507, ZNF561, ZNF562, ZNF605, ZNF618, ZNF880, ZSCAN21,
ZSCAN29
